Organism: Xenopus tropicalis
Source: Alliance of Genome Resources disease annotations
Evidence codes: IEA electronic annotation

Associated genes (1):
- nefl (neurofilament light chain): marker via orthology, IEA based on NEFL (Hsa)

Disease: progressive multifocal leukoencephalopathy
A viral infectious disease that involves reactivation of JC polyomavirus (Betapolyomavirus secuhominis) in immune-compromised individuals which causes the loss of white matter (which is made up of myelin, a substance the surrounds and protects nerve fibers) in multiple areas of the brain. The symptoms include hemiparesis, aphasia, dysarthria, hemianopia, cognitive impairment and coma.
Identifier: DOID:643
Synonyms: JC polyomavirus encephalitis; JC polyomavirus encephalopathies; JC polyomavirus encephalopathy; PML; progressive multifocal leukoencephalopathies
Parent terms: is a demyelinating disease; is a viral encephalitis; is a Polyomavirus Infections; is a Leukoencephalopathies; is a Slow Virus Diseases
